Gene list: Brain - Amygdala Male 20-29
Species: Homo sapiens
Database: Enrichr library GTEx Tissues V8 2023
Set type: genes expressed above or below average in a tissue or tissue sample
Resource: https://gtexportal.org/home/

Up-regulated or higher (100):
- ACBD7 (acyl-CoA binding domain containing 7)
- ADCY8 (adenylate cyclase 8)
- AGAP1 (ArfGAP with GTPase domain, ankyrin repeat and PH domain 1)
- ALDH7A1 (aldehyde dehydrogenase 7 family member A1)
- AMZ1 (archaelysin family metallopeptidase 1)
- APC (APC regulator of Wnt signaling pathway)
- AQP4 (aquaporin 4)
- B3GAT1 (beta-1,3-glucuronyltransferase 1)
- B3GAT2 (beta-1,3-glucuronyltransferase 2)
- BAALC (BAALC binder of MAP3K1 and KLF4)
- BCAN (brevican)
- BEX5 (brain expressed X-linked 5)
- C1orf216 (chromosome 1 open reading frame 216)
- C2CD4C (C2 calcium dependent domain containing 4C)
- CAMK2N1 (calcium/calmodulin dependent protein kinase II inhibitor 1)
- CCK (cholecystokinin)
- CFAP161 (cilia and flagella associated protein 161)
- CHST6 (carbohydrate sulfotransferase 6)
- CIMIP5 (ciliary microtubule inner protein 5)
- COL20A1 (collagen type XX alpha 1 chain)
- CPLX2 (complexin 2)
- CSPG5 (chondroitin sulfate proteoglycan 5)
- CTNNA2 (catenin alpha 2)
- CTNND2 (catenin delta 2)
- DCX (doublecortin)
- DEAF1 (DEAF1 transcription factor)
- DLG2 (discs large MAGUK scaffold protein 2)
- DOK5 (docking protein 5)
- DOK6 (docking protein 6)
- ELFN2 (extracellular leucine rich repeat and fibronectin type III domain containing 2)
- EPHA5 (EPH receptor A5)
- ERC2 (ELKS/RAB6-interacting/CAST family member 2)
- FAM181B (family with sequence similarity 181 member B)
- FBXO2 (F-box protein 2)
- FRMPD2 (FERM and PDZ domain containing 2)
- GABRA2 (gamma-aminobutyric acid type A receptor subunit alpha2)
- GAP43 (growth associated protein 43)
- GNG3 (G protein subunit gamma 3)
- GNG4 (G protein subunit gamma 4)
- GPC5 (glypican 5)
- GPM6A (glycoprotein M6A)
- HEPACAM (hepatic and glial cell adhesion molecule)
- HHIPL1 (HHIP like 1)
- HPCAL4 (hippocalcin like 4)
- HSD11B1L (hydroxysteroid 11-beta dehydrogenase 1 like)
- IDS (iduronate 2-sulfatase)
- KCNK10 (potassium two pore domain channel subfamily K member 10)
- KCNN1 (potassium calcium-activated channel subfamily N member 1)
- KCNQ3 (potassium voltage-gated channel subfamily Q member 3)
- KIF1A (kinesin family member 1A)
- KIF21B (kinesin family member 21B)
- KIF5C (kinesin family member 5C)
- LHFPL3 (LHFPL tetraspan subfamily member 3)
- LHX2 (LIM homeobox 2)
- LMO2 (LIM domain only 2)
- LRRC3B (leucine rich repeat containing 3B)
- MAP1A (microtubule associated protein 1A)
- MAP2 (microtubule associated protein 2)
- MEIS3 (Meis homeobox 3)
- MLC1 (modulator of VRAC current 1)
- NANOS3 (nanos C2HC-type zinc finger 3)
- NCAN (neurocan)
- NCS1 (neuronal calcium sensor 1)
- NKAIN3 (sodium/potassium transporting ATPase interacting 3)
- NKAIN4 (sodium/potassium transporting ATPase interacting 4)
- NPTXR (neuronal pentraxin receptor)
- NR2E1 (nuclear receptor subfamily 2 group E member 1)
- NRG3 (neuregulin 3)
- NTRK2 (neurotrophic receptor tyrosine kinase 2)
- OR7G3 (olfactory receptor family 7 subfamily G member 3)
- P2RY12 (purinergic receptor P2Y12)
- PACSIN1 (protein kinase C and casein kinase substrate in neurons 1)
- PCDHGC3 (protocadherin gamma subfamily C, 3)
- PEA15 (proliferation and apoptosis adaptor protein 15)
- PHACTR3 (phosphatase and actin regulator 3)
- PPP4R4 (protein phosphatase 4 regulatory subunit 4)
- PSD2 (pleckstrin and Sec7 domain containing 2)
- PTPRZ1 (protein tyrosine phosphatase receptor type Z1)
- RAPGEF4 (Rap guanine nucleotide exchange factor 4)
- RASL10A (RAS like family 10 member A)
- SEMA6B (semaphorin 6B)
- SFXN5 (sideroflexin 5)
- SHANK1 (SH3 and multiple ankyrin repeat domains 1)
- SLC17A7 (solute carrier family 17 member 7)
- SLC1A2 (solute carrier family 1 member 2)
- SLC6A1 (solute carrier family 6 member 1)
- STK32C (serine/threonine kinase 32C)
- STUM (stum, mechanosensory transduction mediator homolog)
- SYN2 (synapsin II)
- TFAP2D (transcription factor AP-2 delta)
- TNR (tenascin R)
- TP53BP2 (tumor protein p53 binding protein 2)
- TSPOAP1 (TSPO associated protein 1)
- TTC9B (tetratricopeptide repeat domain 9B)
- UCMA (upper zone of growth plate and cartilage matrix associated)
- UNC13C (unc-13 homolog C)
- WNT7A (Wnt family member 7A)
- WSB2 (WD repeat and SOCS box containing 2)
- YWHAH (tyrosine 3-monooxygenase/tryptophan 5-monooxygenase activation protein eta)
- ZNF474 (zinc finger protein 474)
